# nelfinavir

Organism: Homo sapiens
Source: DSigDB
Evidence: PubChem bioassay activity

Targets (8):
- ATXN2 (ataxin 2): Potency 15.8489 uM
- CHRM1 (cholinergic receptor muscarinic 1)
- CHRM4 (cholinergic receptor muscarinic 4)
- CHRM5 (cholinergic receptor muscarinic 5)
- IDH1 (isocitrate dehydrogenase (NADP(+)) 1): Potency 12.9953 uM
- MDM2 (MDM2 proto-oncogene)
- MDM4 (MDM4 regulator of p53)
- TDP1 (tyrosyl-DNA phosphodiesterase 1): Potency 9.2 uM; Potency 23.1093 uM
